# LHX5 (LIM homeobox 5)

Organism: Homo sapiens
Source: ChEA3 tissue library, liver
Content: genes co-expressed with the factor in samples of this tissue

Co-expressed genes (300):
KRT81, RP11-428O23.1, AE000658.25, TLX3, DMRTA2, GRIN2D, CDK5R2, RP11-546B8.6, MYPN, L1CAM, CDKN2A, RIMS4, CRYBA2, AVPR2, RP11-350O14.18, TCOF1, SF3A1, CBX2, NMNAT2, RRP1B, MGAT5B, NPY4R2, DPY19L2P5, RAD51L3-RFFL, CHRNA9,
FOXM1, GBX2, GPR156, DLX3, CYCSP6, LMO1, TMEM250, KIAA0319, HOXC5, PAX4, NPY4R, GABRQ, STXBP1, PRPF8, SHISAL1, USP5, RSPH4A, HNRNPAB, RABL6, GNG13, KMT5AP1, FIBCD1, RP11-31H15.2, NCOR2, SPINK6,
RP11-666O2.4, BASP1, KRT9, DDX23, NONO, CITED1, GCN1, NUP188, LARP1, SIX2, SEC16A, ARHGAP39, HR, YBX1, SMIM45, PWP2, PLCD3, QSOX2, BRPF1, ANKRD63, AC024162.2, NEUROG2, LAS1L, CDC25B, TKT,
ZMYND19, BCAR3, AKR1B1, NOP2, STIP1, HCN2, PSAP, PDGFRB, JPH3, CTD-2161E19.1, KCNJ12, NDOR1, PGAM5, PDXK, KRT7, NSUN2, POLR2A, NACC1, RPL8, CAD, MNX1, CDC6, GPRIN1, SLC7A5, MPP2,
WBP11, TWNK, HOXC13, NELFB, DCAF13P2, KLHDC7B, EIF5A, TSSK5P, ADCY3, PSMC3IP, NKAIN1P1, FOXL2, RP11-554D14.4, DPYSL5, RP11-718M20.5, TLE2, RHOV, RAD21, HCFC1, PRRC2B, RP11-241M13.2, UGT1A7, CIZ1, ANKRD13B, AMTN,
PITX1, ENTR1, NUP210, HOXC9, GATA2, SNAPC4, DHX37, AP000705.6, MYBBP1A, RRP1, CCDC77, PFAS, LDHB, ULK1, IRAK1, FOXO6, SENP3, ELF4, PSMD3, MAML1, FNDC10, WNT6, CH507-42P11.8, HOXC6, BARHL1,
PRRC2A, SNRPCP1, ADRM1, PRSS21, ATP1A3, RP11-849F2.7, LY6K, CDR2L, PFN1, AC090094.1, CTD-2571E19.3, CHAF1A, IGFL1P1, RCC2, LRFN4, RP1-85D24.1, AC073415.2, ADGRL1, PHF19, MICALL1, TRIM16L, GEMIN4, PTPRU, GDF1, CDKN2B,
MYO10, CH17-8C20.4, PRDM12, PTBP1, U2AF1, NLGN3, GNAI2P2, TOR4A, PPP1R26, SH3GL2, GSG1L2, EXOSC2, OXCT1, DDX39BP2, KIF7, CHERP, WDR4, DHX30, HMGXB3, PKM, GALR2, FLNA, ALPG, LRRC26, RP11-434D2.9,
GFY, TULP3, PXN, RP11-752G15.4, PRKX, CTD-2135J3.4, ATP13A1, TM4SF19, EFTUD2, BAG1, HPCAL1, MCCD1P2, M6PR, TEAD4, C8orf33, NT5C1A, TRAF2, LRP8, ABCF1, QRFP, ANAPC2, FAM86LP, FAAHP1, LONP1, LYPD3,
RP11-385D13.1, CHRM4, FOXE1, CLSPN, SNRNP200, C1QTNF6, TRIM28, EIF4G1, CCT5, PSMD11, DLX1, WRAP53, CAMSAP1, DLX4, RP11-730B22.1, LLNLR-271C9.1, UPF1, RP11-66N11.6, TSR1, FARSA, HASPIN, PELP1, VARS1, FBXL16, ASPNAT,
TPI1P1, FXR2, AMZ1, RP11-989E6.11, NME2, CHAF1B, AVPI1, CALHM3, RP11-12A20.4, HNRNPM, RP11-34H11.3, A4GALT, DPPA2, ASTN1, ISL2, DDX49, UHRF1, MEIS3P1, POLR3A, ECEL1P3, PLEC, RTL6, MCIDAS, DRC11L, HROB,
PKN3, MYBL2, SETD1B, EIF3B, FOXL2NB, GSC2, IFNWP2, ASF1B, IL20RB, GATAD2A, COX4I1P2, KIF18B, JADE2, PODXL2, SRSF9, CDK16, AK4P3, KIAA1549, GALNT6, CCT7, RPS23P10, SUSD5, NOC2L, POLD1, TRAIP
